Gamma-secretase complex subunits
Homo sapiens, HGNC gene groups

Gamma-secretase was first used to describe the proteolytic activity that cleaves amyloid beta precursor protein (APP) within the transmembrane (TM) domain. Gamma-secretase is a complex that consists of four essential subunits: a catalytic presenilin subunit (encoded by the paralogs PSEN1 and PSEN2), nicastrin (NCSTN), a homolog of anterior pharynx defective 1 (encoded by the paralogs APH1A and APH1B), and the presenilin enhancer (PSENEN). References: PMID:25565961.

Identifier: HGNC group 3620

Members (6):
APH1A, APH1B, NCSTN, PSEN1, PSEN2, PSENEN
